Set: PMC8481886-Table 1.xlsx-A subsets-iMSC UC MSC Adipose Tissue MSC MSC
Species: Homo sapiens
Database: Enrichr library Rummagene transcription factors
Study: PMC8481886
Set type: gene sets mined from supplementary tables of open-access papers
Resource: https://rummagene.com/

Genes (21):
TBC1D24, PTPRD, SPP1, GTF2A1, ALKBH8, IFI27L1, IFI27L2, GAS2L3, IFI27, PITX2, CARNMT1, EEA1, LAMA1, PHLDB3, SPON2, UFSP1, UHMK1, IFFO1, MDM2, NF2, ORAI2
